HP_MIXED_DEMYELINATING_AND_AXONAL_POLYNEUROPATHY
Homo sapiens, MSigDB 2026.2.Hs, Human Phenotype Ontology

Mixed demyelinating and axonal polyneuropathy

Exact source: HP:0007327

Members (19):
ARHGAP19, ATP7B, MORC2, MT-CO1, MT-CO2, MT-CO3, MT-ND1, MT-ND4, MT-ND5, MT-ND6, MT-TF, MT-TH, MT-TL1, MT-TQ, MT-TS1, MT-TS2, MT-TW, NEFL, SCO2
